Organism: Candida albicans SC5314
Source: Gene Ontology annotations
Aspect: biological process
Evidence codes: IBA biological aspect of ancestor; IEA electronic annotation

Genes annotated directly (3):
- TUB1 (alpha-tubulin): acts upstream of or within, IEA | involved in, IBA
- SPC97: acts upstream of or within, IEA
- TUB2 (beta-1 tubulin): acts upstream of or within, IEA

GO term: nuclear migration by microtubule mediated pushing forces
The directed movement of the nucleus by pushing forces exerted by polymerization of backward-extending microtubules.
Identifier: GO:0098863
Parent terms: is a nuclear migration; is a microtubule polymerization based movement; is a microtubule-based transport
